Organism: Homo sapiens
Source: Gene Ontology annotations
Aspect: cellular component
Evidence codes: EXP inferred from experiment; IBA biological aspect of ancestor; IDA direct assay; IEA electronic annotation; IPI physical interaction; TAS traceable author statement

Genes annotated directly (21):
- ACIN1 (apoptotic chromatin condensation inducer 1): colocalizes with, IDA PMID:16314458
- SRSF1 (serine and arginine rich splicing factor 1): colocalizes with, IDA PMID:16314458
- UPF2 (UPF2 regulator of nonsense mediated mRNA decay): part of, IDA PMID:16601204; IBA
- ALYREF (Aly/REF export factor): colocalizes with, IDA PMID:16314458 | part of, IPI PMID:37020021
- R3HCC1L (R3H domain and coiled-coil containing 1 like): colocalizes with, IDA PMID:20930030
- MAGOHB: part of, IDA PMID:23917022; IEA
- SMG6 (SMG6 nonsense mediated mRNA decay factor): colocalizes with, IDA PMID:20930030
- UPF3A (UPF3A regulator of nonsense mediated mRNA decay): part of, TAS PMID:11546873; IDA PMID:16601204; IEA
- TDRD3 (tudor domain containing 3): colocalizes with, IDA PMID:20930030
- RBM8A (RNA binding motif protein 8A): part of, IDA PMID:16601204; IPI PMID:16931718; IDA PMID:18026120; IDA PMID:19410547; 2 more
- RNPS1 (RNA binding protein with serine rich domain 1): colocalizes with, TAS PMID:11546874
- THRAP3 (thyroid hormone receptor associated protein 3): colocalizes with, IDA PMID:20123736
- CASC3: is active in, EXP PMID:16931718 | part of, IDA PMID:16601204; IPI PMID:16931718; IEA; IBA
- CCDC9 (coiled-coil domain containing 9): part of, IDA PMID:33973408
- UPF3B (UPF3B regulator of nonsense mediated mRNA decay): part of, IDA PMID:11546873; IDA PMID:12718880; IDA PMID:16601204; IEA
- PYM1: part of, IDA PMID:18026120; IBA
- EIF4A3 (eukaryotic translation initiation factor 4A3): part of, IDA PMID:16601204; IPI PMID:16931718; IPI PMID:37020021
- UPF1 (UPF1 RNA helicase and ATPase): part of, IDA PMID:16601204
- MAGOH: part of, IDA PMID:16601204; IPI PMID:16931718; IDA PMID:18026120; IDA PMID:19410547; 3 more
- SAP18 (Sin3A associated protein 18): colocalizes with, IDA PMID:16314458
- PNN (pinin, desmosome associated protein): colocalizes with, IDA PMID:16314458

GO term: exon-exon junction complex
A multi-subunit complex deposited by the spliceosome upstream of messenger RNA exon-exon junctions. The exon-exon junction complex provides a binding platform for factors involved in mRNA export and nonsense-mediated mRNA decay.
Identifier: GO:0035145
Synonyms: EJC; exon junction complex
Parent terms: is a nuclear protein-containing complex
Child terms with annotated genes: exon-exon junction subcomplex mago-y14 (3)
